Organism: Mus musculus
Source: TFLink, small- and large-scale evidence (part 2 of 2)

Targets, continued:
Mink1, Minpp1, Mipep, Mis12, Mis18a, Misfa, Mitf, Mkln1, Mkrn1, Mkrn2, Mkrn3, Mlf1, Mlf2, Mlh3, Mllt1, Mllt11, Mllt3, Mllt6, Mlph, Mlst8, Mlx, Mlxip, Mlycd, Mmab, Mmachc,
Mmadhc, Mmgt1, Mmp14, Mmp15, Mmp27, Mmp28, Mms22l, Mmut, Mnat1, Mnd1, Moap1, Mob2, Mob3a, Mob3c, Mocs1, Mocs2, Mocs3, Mogs, Morc3, Morc4, Morf4l2, Morn5, Mospd1, Mospd3, Mpc2,
Mpdu1, Mphosph10, Mplkip, Mpnd, Mpp1, Mpp7, Mpped2, Mprip, Mpst, Mpv17, Mpv17l, Mpz, Mpzl1, Mras, Mre11a, Mrgpra6, Mrgpra9, Mrm1, Mrm3, Mroh1, Mroh8, Mrpl1, Mrpl10, Mrpl12, Mrpl13,
Mrpl14, Mrpl19, Mrpl20, Mrpl21, Mrpl22, Mrpl24, Mrpl27, Mrpl28, Mrpl3, Mrpl33, Mrpl34, Mrpl35, Mrpl38, Mrpl4, Mrpl41, Mrpl42, Mrpl45, Mrpl46, Mrpl47, Mrpl48, Mrpl49, Mrpl51, Mrpl52, Mrpl53, Mrpl57,
Mrpl58, Mrpl9, Mrps10, Mrps11, Mrps12, Mrps15, Mrps17, Mrps18a, Mrps18c, Mrps2, Mrps21, Mrps23, Mrps24, Mrps25, Mrps26, Mrps31, Mrps33, Mrps34, Mrps6, Mrps9, Mrtfa, Mrtfb, Mrto4, Msh3, Msh5,
Msh6, Msl1, Msl3l2, Msln, Msmo1, Msn, Msrb1, Msrb2, Mt1, Mt2, Mtarc2, Mtbp, Mtch1, Mtch2, Mtcl1, Mtcl2, Mtcp1, Mtdh, Mterf3, Mtfmt, Mtfr1, Mtg2, Mthfr, Mtif3, Mtln,
Mtm1, Mtmr11, Mtmr12, Mtmr14, Mtmr2, Mto1, Mtor, Mtpap, Mtpn, Mtres1, Mtrex, Mtrf1, Mtrf1l, Mturn, Mtus1, Mtx1, Mtx2, Muc1, Mul1, Mus81, Mutyh, Mvb12a, Mvd, Mvk, Mvp,
Mxd1, Mxd4, Mxi1, Mxra7, Myadm, Mybbp1a, Mycbp2, Mycn, Myct1, Myd88, Myg1, Myh10, Myh14, Myh9, Myl12a, Myl3, Myl4, Mylip, Mylk, Mylk3, Myo10, Myo18a, Myo1b, Myo1d, Myo5b,
Myo7a, Mysm1, N4bp1, N4bp3, Naa16, Naa20, Naa35, Naa50, Naaa, Nab2, Nabp2, Nacc1, Nadk, Nadk2, Naf1, Naga, Nagpa, Nanos1, Nanos2, Nans, Nap1l1, Nap1l4, Napa, Napb, Nars1,
Nars2, Nasp, Nat10, Natd1, Nbas, Nbdy, Nbea, Nbeal1, Nbeal2, Nbr1, Ncapd2, Ncapg, Ncbp2, Ncbp2as2, Ncbp3, Ncdn, Nceh1, Ncf2, Nck1, Nck2, Nckap5, Nckipsd, Ncln, Ncoa1, Ncoa5,
Ncoa6, Ncstn, Ndc1, Ndel1, Ndfip2, Ndn, Ndnf, Ndor1, Ndrg2, Ndrg3, Ndufa1, Ndufa10, Ndufa12, Ndufa13, Ndufa3, Ndufa5, Ndufa6, Ndufa8, Ndufa9, Ndufaf1, Ndufaf3, Ndufaf5, Ndufaf8, Ndufb10, Ndufb11,
Ndufb2, Ndufb5, Ndufb8, Ndufc1, Ndufc2, Ndufs2, Ndufs5, Ndufv3, Necap1, Nectin1, Nectin2, Nectin4, Nedd1, Nedd9, Neil1, Nek11, Nek2, Nek3, Nek4, Nek7, Nek8, Nek9, Nelfa, Nelfcd, Nemp2,
Nes, Net1, Neu1, Neu3, Neurl1a, Nf1, Nf2, Nfam1, Nfasc, Nfatc2, Nfatc2ip, Nfe2l1, Nfkb1, Nfkb2, Nfkbid, Nfkbie, Nfkbil1, Nfkbiz, Nfrkb, Nfxl1, Nfya, Nfyc, Ngrn, Nherf2, Nhsl1,
Niban1, Nicn1, Nid2, Nif3l1, Nifk, Nim1k, Ninj1, Ninl, Nipa2, Nipal1, Nipal3, Nipsnap2, Nipsnap3b, Nisch, Nit1, Nit2, Nkap, Nkapd1, Nkd1, Nkd2, Nkiras2, Nle1, Nlgn2, Nlk, Nlrc3,
Nlrp1b, Nmbr, Nme1, Nme6, Nme7, Nmnat1, Nmt2, Noazfp, Nob1, Noc2l, Noc3l, Noc4l, Nod2, Nol10, Nol11, Nol12, Nol4l, Nol9, Nolc1, Nom1, Nomo1, Nono, Nop10, Nop2, Nop53,
Nop56, Nopchap1, Nos1ap, Nos3, Notch3, Nova2, Nox1, Npc1, Npc2, Npcd, Npdc1, Npepl1, Npepps, Nphp1, Nploc4, Npm3, Nptn, Nptxr, Nqo2, Nr1h2, Nr1h3, Nr1h4, Nr2c1, Nr2c2, Nr2c2ap,
Nr2f1, Nr3c2, Nr4a1, Nr4a2, Nras, Nrbp2, Nrdc, Nrde2, Nrf1, Nrip1, Nrm, Nrn1l, Nrp2, Nrxn1, Nrxn3, Nsfl1c, Nsl1, Nsmce1, Nsmce2, Nsmce3, Nsmce4a, Nsmf, Nsrp1, Nsun3, Nsun5,
Nsun6, Nt5c, Nt5c3b, Nt5dc1, Nt5dc3, Ntaq1, Ntf5, Ntng2, Nuak2, Nubp1, Nubpl, Nucb1, Nucb2, Nucleolin, Nudc, Nudt14, Nudt16, Nudt16l1, Nudt2, Nudt21, Nudt22, Nudt4, Nuf2, Nufip1, Nup133,
Nup188, Nup42, Nup43, Nup50, Nup54, Nupr1, Nupr2, Nutf2, Nvl, Nwd1, Nxf1, Nxn, Nxpe2, Nxpe3, Nxt2, Nyap1, Oacyl, Oas1b, Oas1c, Oasl2, Oaz1, Oaz2, Obi1, Obsl1, Ocel1,
Odad1, Odad4, Odf2, Ogdh, Ogfod1, Ogfr, Ogfrl1, Ogg1, Ogt, Olfm1, Olfml3, Opa3, Ophn1, Oplah, Opn3, Optn, Or2v2, Or5ak4, Or9s13, Orai2, Orai3, Orc3, Orc4, Orc5, Orc6,
Ormdl2, Osbpl10, Osbpl11, Osbpl3, Osbpl7, Osbpl8, Osbpl9, Osgin2, Osmr, Ost4, Ostm1, Otc, Otof, Otub1, Otub2, Otud1, Otud3, Otud4, Otud7b, Otulin, Otulinl, Ovca2, Oxld1, Oxr1, Oxsm,
Oxsr1, P2rx7, P2ry1, P3h1, P3h2, P4ha1, P4ha2, Pabir1, Pabpc4, Pabpc4l, Pabpn1, Pacs2, Pacsin2, Pacsin3, Paf1, Pafah1b2, Pafah2, Pag1, Paip1, Paip2b, Pakap, Palb2, Pald1, Palld, Palmd,
Pam, Pan3, Pank2, Paox, Papola, Papolg, Pappa2, Papss1, Paqr5, Paqr7, Paqr8, Pard6a, Pard6b, Parg, Park7, Parn, Parp2, Parp3, Parva, Pask, Pawr, Pax6, Paxip1, Paxx, Pbk,
Pbld1, Pbld2, Pbx1, Pbx3, Pbxip1, Pcbd1, Pcbp1, Pcbp2, Pcbp3, Pcca, Pcdh1, Pcdh18, Pcdhgc4, Pced1a, Pcgf1, Pcgf5, Pcid2, Pcif1, Pck2, Pcm1, Pcmt1, Pcna, Pcnx3, Pcnx4, Pcsk5,
Pctp, Pcx, Pcyox1l, Pcyt2, Pdcd10, Pdcd2, Pdcd2l, Pdcd4, Pdcd5, Pdcd6, Pdcd7, Pdcl, Pde10a, Pde3b, Pde4b, Pde4dip, Pde6d, Pde8a, Pde8b, Pde9a, Pdf, Pdgfb, Pdgfra, Pdgfrb, Pdia5,
Pdia6, Pdik1l, Pdk2, Pdk4, Pdlim1, Pdlim2, Pdlim3, Pdlim7, Pdp1, Pdp2, Pdpk1, Pdpn, Pdpr, Pdrg1, Pdss1, Pdss2, Pdxdc1, Pdxk, Pdxp, Pdzd11, Pdzk1ip1, Pdzrn3, Pea15a, Peak1, Pear1,
Pecam1, Peg10, Peg12, Pelo, Pepd, Per1, Per2, Per3, Perp, Pet100, Pet117, Pex11g, Pex12, Pex14, Pex16, Pex19, Pex26, Pex6, Pf4, Pfas, Pfdn1, Pfdn2, Pfdn4, Pfdn6, Pfkfb2,
Pfkfb4, Pfkl, Pfkp, Pgam5, Pgap1, Pgap2, Pgap3, Pgap6, Pgbd1, Pgghg, Pggt1b, Pgls, Pglyrp1, Pgm1, Pgm2, Pgm2l1, Pgm3, Pgp, Pgpep1, Pgrmc1, Pgrmc2, Pgs1, Phactr1, Phactr2, Phactr3,
Phactr4, Phb2, Phc2, Phc3, Pheta2, Phf1, Phf12, Phf13, Phf20l1, Phf23, Phf3, Phf7, Phka1, Phlda3, Phldb1, Phospho2, Phrf1, Phtf2, Phxr4, Phykpl, Pi4k2a, Pias4, Piezo1, Piezo2, Piga,
Pigb, Pigc, Pigf, Pigh, Pigk, Pigl, Pign, Pigo, Pigs, Pigu, Pigx, Pigyl, Pih1d2, Pik3ap1, Pik3c2a, Pik3c2g, Pik3c3, Pik3cd, Pik3cg, Pik3ip1, Pik3r2, Pik3r3, Pik3r4, Pik3r6, Pimreg,
Pink1, Pinx1, Pip4k2a, Pip5k1a, Pip5k1c, Pisd, Pitpnc1, Pitpnm2, Pitpnm3, Pitrm1, Pja1, Pja2, Pkd1, Pkd1l3, Pkd2, Pkd2l2, Pkig, Pknox1, Pkp2, Pkp3, Pkp4, Pla2g12a, Pla2g15, Pla2g2c, Pla2g4b,
Pla2g6, Pla2g7, Plaa, Plac1, Plagl1, Plaur, Plb1, Plbd2, Plcb1, Plcb3, Plcd1, Plcd3, Plcl1, Plcxd2, Pld3, Plec, Plekha1, Plekha8, Plekhb1, Plekhb2, Plekhf1, Plekhg2, Plekhg5, Plekhh2, Plekhh3,
Plekhm1, Plekhm2, Plekhm3, Plin3, Plin5, Plk2, Plk4, Plod1, Plod2, Plod3, Plpbp, Plpp3, Plpp6, Plrg1, Plscr1, Plscr2, Plscr3, Plvap, Plxdc2, Plxna3, Plxna4, Plxnb1, Plxnb3, Plxnc1, Pml,
Pmp22, Pmpca, Pmpcb, Pnisr, Pnkd, Pnliprp2, Pnpla2, Pnpla3, Pnpla7, Pnpt1, Pnrc1, Pofut2, Pofut4, Pogz, Pola1, Pola2, Polb, Pold2, Poldip2, Poldip3, Pole, Poli, Polk, Poll, Poln,
Polq, Polr1a, Polr1b, Polr1d, Polr1f, Polr2c, Polr2f, Polr2g, Polr2j, Polr2k, Polr3a, Polr3d, Polr3f, Polr3gl, Polr3k, Polrmt, Pomgnt1, Pomt1, Pon1, Pop1, Pop4, Pop5, Por, Postn, Pot1a,
Pot1b, Pou2af3, Pou2f1, Pou6f2, Ppa1, Ppa2, Ppard, Ppargc1b, Ppcdc, Ppfia1, Ppfibp1, Pphln1, Ppia, Ppic, Ppid, Ppif, Ppig, Ppih, Ppil2, Ppil6, Ppl, Ppm1b, Ppm1f, Ppm1k, Ppm1l,
Ppm1m, Ppp1ca, Ppp1cc, Ppp1r11, Ppp1r12b, Ppp1r14a, Ppp1r15b, Ppp1r16b, Ppp1r35, Ppp1r3f, Ppp1r7, Ppp1r9a, Ppp1r9b, Ppp2cb, Ppp2r1b, Ppp2r2a, Ppp2r2d, Ppp2r3a, Ppp2r3d, Ppp2r5a, Ppp2r5b, Ppp2r5d, Ppp3cc, Ppp4r2, Ppp4r3b,
Ppp5c, Ppp6c, Ppt1, Pptc7, Pramel12, Prdm1, Prdm15, Prdm16, Prdm2, Prdm4, Prdx1, Prdx2, Prdx3, Prdx4, Prdx5, Prdx6, Preb, Prelid1, Prelid3b, Prepl, Prex1, Prex2, Prf1, Prickle1, Prickle2,
Prickle3, Prim2, Primpol, Prkab1, Prkaca, Prkacb, Prkag1, Prkag2, Prkar2a, Prkar2b, Prkcd, Prkce, Prkci, Prkcz, Prkd3, Prkdc, Prmt5, Prmt6, Prmt9, Proca1, Procr, Prom1, Prorsd1, Proser2, Prpf19,
Prpf31, Prpf38b, Prpf39, Prpf40a, Prpf40b, Prpf4b, Prpf6, Prpf8, Prps1, Prpsap1, Prpsap2, Prr11, Prr13, Prr14l, Prr15l, Prr5l, Prrc1, Prss23, Prss36, Prss8, Prxl2a, Psap, Psat1, Psd4, Psen1,
Psen2, Psip1, Pskh1, Psma1, Psma7, Psmb1, Psmb3, Psmb4, Psmb5, Psmb7, Psmb8, Psmc1, Psmc2, Psmc3ip, Psmc4, Psmc5, Psmc6, Psmd10, Psmd11, Psmd12, Psmd13, Psmd14, Psmd2, Psmd3, Psmd5,
Psmd6, Psmd7, Psmd9, Psme1, Psme3, Psme3ip1, Psmg2, Psmg3, Psmg4, Pspc1, Psph, Ptafr, Ptbp1, Ptbp3, Ptcd3, Ptdss1, Pter, Ptges2, Ptges3l, Ptgr2, Ptgs1, Ptk2b, Ptp4a1, Ptpa, Ptpdc1,
Ptpn1, Ptpn13, Ptpn18, Ptpn22, Ptpn9, Ptprf, Ptprg, Ptprm, Ptprs, Ptpru, Pts, Puf60, Pum2, Purb, Pus1, Pus3, Pvr, Pwp1, Pwwp2a, Pwwp2b, Pwwp3b, Pxdc1, Pxmp2, Pxn, Pxylp1,
Pycr2, Pycr3, Pygb, Pygl, Qki, Qng1, Qpctl, Qrich1, Qrsl1, Qtgal, Qtman, Qtrt2, R3hcc1, R3hcc1l, R3hdm1, R3hdm4, Rab10, Rab11a, Rab11fip1, Rab11fip5, Rab1a, Rab21, Rab22a, Rab23, Rab24,
Rab27a, Rab28, Rab2b, Rab31, Rab34, Rab38, Rab3gap1, Rab3gap2, Rab40c, Rab4a, Rab5a, Rab5c, Rab7, Rab8b, Rab9, Rabac1, Rabep1, Rabepk, Rabgap1, Rabgap1l, Rabggta, Rabif, Rabl2, Rabl6, Rad23a,
Rad23b, Rad50, Rad51, Rad51ap1, Rad51ap2, Rad51c, Rad51d, Rad54l, Rad9a, Raet1e, Raf1, Rai1, Rai2, Rala, Ralgapa1, Ralgapa2, Ralgapb, Ralgds, Ramac, Ramacl, Ran, Ranbp1, Ranbp3l, Rap1a, Rap1gap,
Rapgef3, Rapgef4, Rapgef6, Rara, Rarg, Rarres2, Rars1, Rars2, Rasa2, Rasal2, Rasd1, Rasef, Rasgrp2, Rasgrp3, Rasgrp4, Rasip1, Rasl11a, Rasl12, Rassf1, Rassf10, Rassf4, Rassf5, Rassf7, Rbak, Rbbp4,
Rbbp5, Rbbp6, Rbbp7, Rbck1, Rbfa, Rbl1, Rbm10, Rbm12, Rbm12b1, Rbm12b2, Rbm14, Rbm17, Rbm19, Rbm20, Rbm22, Rbm3, Rbm33, Rbm34, Rbm38, Rbm39, Rbm4, Rbm41, Rbm42, Rbm45, Rbm47,
Rbm4b, Rbm7, Rbm8a, Rbms2, Rbmxl1, Rbpms, Rbsn, Rcan1, Rcbtb2, Rcc1, Rcc1l, Rcc2, Rce1, Rchy1, Rcn3, Rcor1, Rcsd1, Rdh1, Rdh12, Rdh16f1, Rdm1, Recql, Recql4, Recql5, Reep5,
Relch, Rell2, Rem1, Repin1, Reps1, Reps2, Rere, Rerg, Retnla, Retreg3, Rexo1, Rexo2, Rexo4, Rfc2, Rfc3, Rfc4, Rffl, Rfk, Rflnb, Rfng, Rftn1, Rfx1, Rfx7, Rfx8, Rfxap,
Rgcc, Rgl1, Rgma, Rgp1, Rgs12, Rgs19, Rgs2, Rgs3, Rgs4, Rgs5, Rgs7bp, Rgs9, Rgs9bp, Rhbdd1, Rhbdd2, Rhbdd3, Rhbdf1, Rhbdf2, Rhebl1, Rhobtb1, Rhobtb2, Rhod, Rhof, Rhot1, Rhot2,
Rhou, Ribc1, Rictor, Rida, Rif1, Rilpl1, Rilpl2, Rims1, Rin1, Rin2, Ring1, Rint1, Riox1, Ripk2, Ripor3, Ripply3, Rlf, Rmc1, Rmi1, Rmnd1, Rmnd5a, Rmp64, Rnaseh1, Rnaseh2a, Rnaseh2c,
Rnasek, Rnd1, Rnd3, Rnf10, Rnf11, Rnf113a1, Rnf113a2, Rnf114, Rnf121, Rnf122, Rnf123, Rnf13, Rnf135, Rnf14, Rnf144b, Rnf166, Rnf169, Rnf181, Rnf185, Rnf19b, Rnf216, Rnf24, Rnf25, Rnf26, Rnf32,
Rnf34, Rnf38, Rnf40, Rnf43, Rnf44, Rnf5, Rnf8, Rnpep, Rnps1, Robo3, Robo4, Rogdi, Romo1, Ropn1l, Ror2, Rora, Rorc, Rp2, Rp9, Rpap1, Rpap2, Rpap3, Rpe, Rpf1, Rpf2,
Rpgrip1l, Rpl10a, Rpl11, Rpl12, Rpl13, Rpl13a, Rpl14, Rpl18, Rpl18a, Rpl19, Rpl24, Rpl26, Rpl27a, Rpl29, Rpl30, Rpl31, Rpl32, Rpl35, Rpl36, Rpl36a, Rpl37, Rpl38, Rpl5, Rpl6, Rpl7,
Rpl7a, Rpl7l1, Rpl8, Rplp0, Rplp2, Rpn2, Rpp21, Rpp25l, Rpp30, Rprd1a, Rprd1b, Rprm, Rps11, Rps12, Rps13, Rps15, Rps18, Rps19, Rps19bp1, Rps20, Rps24, Rps27a, Rps3a1, Rps4x, Rps5,
Rps6, Rps6ka1, Rps6ka2, Rps6ka3, Rps6kb1, Rps6kb2, Rps6kc1, Rps8, Rps9, Rptor, Rpusd2, Rpusd3, Rpusd4, Rrad, Rraga, Rragc, Rras, Rras2, Rrbp1, Rreb1, Rrm2b, Rrn3, Rrp12, Rrp15, Rrp1b,
Rrp36, Rrp7a, Rrs1, Rsad2, Rsbn1, Rsbn1l, Rsl1d1, Rsl24d1, Rsph9, Rspry1, Rsrp1, Rsu1, Rtca, Rtcb, Rtel1, Rtf2, Rtl8b, Rtl8c, Rtn3, Rtn4ip1, Rtp3, Rtp4, Rtraf, Rufy1, Rundc1,
Rusc2, Ruvbl2, Rwdd2a, Rwdd3, Rwdd4a, Rxra, Rxylt1, Rybp, Ryk, Ryr1, S100a1, S100a11, S100a14, S100a16, S1pr2, S1pr3, Sack1d, Sae1, Safb, Safb2, Sall2, Samd14, Samd8, Samm50, Samsn1,
Samtor, Sap30, Sap30bp, Sar1a, Sar1b, Saraf, Sardh, Sarnp, Sars1, Sars2, Sart3, Sass6, Sat1, Sat2, Sbds, Sbf1, Sbno1, Sbno2, Scaf1, Scaf11, Scai, Scamp3, Scap, Scarb1, Scarf1,
Scarf2, Scfd1, Scfd2, Schip1, Scly, Scmh1, Scn2a, Scn3b, Scn7a, Scnn1a, Scnn1g, Sco1, Scp2, Scpep1, Scrib, Scyl2, Sdc1, Sdc2, Sdcbp2, Sde2, Sdha, Sdhaf2, Sdhaf4, Sdhc, Sdhd,
Sdr42e1, Sec11a, Sec11c, Sec13, Sec14l1, Sec14l2, Sec14l3, Sec16a, Sec22a, Sec22b, Sec23a, Sec23ip, Sec24a, Sec24d, Sec61a2, Sec61g, Secisbp2, Secisbp2l, Seh1l, Selenbp1, Selenof, Selenoh, Selenom, Selenon, Selenoo,
Selenot, Selenow, Sem1, Sema3b, Sema3e, Sema3f, Sema4c, Sema4d, Sema5b, Sema6a, Sema6b, Sema7a, Senp2, Senp5, Senp7, Sephs2, Sepsecs, Septin11, Septin12, Septin4, Septin9, Serf2, Sergef, Serinc1, Serinc4,
Serinc5, Serpinb1a, Serpinb9b, Serpinh1, Serpini1, Sertad2, Sertad3, Sesn2, Sesn3, Setd3, Setdb2, Sf1, Sf3a3, Sf3b1, Sf3b2, Sfpq, Sfr1, Sfswap, Sfta2, Sftpa1, Sfxn1, Sfxn2, Sfxn4, Sgcb, Sgce,
Sgf29, Sgip1, Sgk1, Sgms1, Sgms2, Sgo1, Sgo2, Sgsh, Sgsm2, Sh2d3c, Sh2d4b, Sh3bgr, Sh3bgrl, Sh3bgrl3, Sh3bp1, Sh3bp2, Sh3bp5, Sh3bp5l, Sh3d19, Sh3glb1, Sh3glb2, Sh3kbp1, Sh3rf1, Sh3tc1, Sh3tc2,
Sh3yl1, Sharpin, Shb, Shc1, Shf, Shisa2, Shisa5, Shld1, Shmt1, Shoc2, Shpk, Shprh, Shq1, Shroom1, Shroom2, Shroom3, Shroom4, Siae, Sidt2, Sik1, Sik3, Sil1, Simc1, Sin3a, Sipa1,
Sipa1l1, Sipa1l3, Sir2l1, Siral2, Sirt1, Sirt3, Siva1, Six1, Six4, Six5, Ska1, Ska2, Ska3, Ski, Skic3, Skic8, Skil, Skp2, Slc10a3, Slc10a7, Slc11a2, Slc12a4, Slc12a6, Slc12a7, Slc15a4,
Slc16a1, Slc16a10, Slc16a13, Slc16a9, Slc18a1, Slc19a1, Slc19a3, Slc1a1, Slc1a4, Slc1a5, Slc20a1, Slc22a15, Slc22a17, Slc22a21, Slc22a23, Slc22a5, Slc22a8, Slc23a2, Slc24a3, Slc25a10, Slc25a12, Slc25a15, Slc25a18, Slc25a20, Slc25a22,
Slc25a23, Slc25a25, Slc25a29, Slc25a30, Slc25a40, Slc25a44, Slc25a5, Slc25a51, Slc25a53, Slc26a11, Slc26a2, Slc26a6, Slc26a9, Slc27a4, Slc29a2, Slc29a3, Slc2a1, Slc2a13, Slc2a4, Slc2a8, Slc2a9, Slc30a3, Slc30a4, Slc31a1, Slc31a2,
Slc34a2, Slc35b2, Slc35b3, Slc35b4, Slc35f6, Slc35h1, Slc37a2, Slc37a3, Slc38a10, Slc38a3, Slc38a6, Slc38a9, Slc39a1, Slc39a8, Slc39a9, Slc41a3, Slc43a3, Slc44a1, Slc44a2, Slc44a3, Slc45a4, Slc46a3, Slc49a4, Slc4a3, Slc4a7,
Slc52a2, Slc52a3, Slc5a3, Slc5a6, Slc61a1, Slc67a2, Slc68a2, Slc6a14, Slc6a6, Slc6a8, Slc6a9, Slc72a1, Slc7a1, Slc7a10, Slc7a11, Slc7a5, Slc8b1, Slc9a8, Slco4c1, Slf1, Slf2, Slfn5, Slirp, Slitrk5, Slk,
Slmap, Sltm, Slu7, Slx1b, Slx9, Smad1, Smad6, Smad7, Smap2, Smarcb1, Smarcc2, Smarcd1, Smarcd2, Smc3, Smc5, Smchd1, Smco4, Smdt1, Smg1, Smg5, Smg6, Smg8, Smg9, Smim10l1, Smim11,
Smim12, Smim14, Smim26, Smim29, Smim30, Smim33, Smim41, Smim7, Smim8, Smn1, Smo, Smox, Smpd1, Smpd2, Smpd4, Smtnl1, Smtnl2, Smu1, Smurf2, Smyd3, Snai1, Snai3, Snap23, Snap47, Snapc2,
Snapc4, Snapin, Snd1, Sned1, Snf8, Snhg16, Snip1, Snrk, Snrnp200, Snrnp25, Snrnp27, Snrnp48, Snrpa1, Snrpb, Snrpb2, Snrpc, Snrpd1, Snrpd2, Snrpg, Snta1, Sntb2, Snu13, Snw1, Snx1, Snx13,
Snx16, Snx18, Snx19, Snx2, Snx21, Snx22, Snx25, Snx27, Snx29, Snx3, Snx32, Snx6, Snx7, Snx8, Socs1, Socs4, Socs6, Sod2, Sorbs2, Sort1, Sowahc, Sox11, Sox13, Sox17, Sox18,
Sox6, Sox9, Sp1, Spa17, Spag7, Spag8, Sparc, Spata1, Spata17, Spata24, Spata33, Spata6, Spata6l, Spc25, Spcs1, Spcs2, Spcs3, Spdl1, Spdye4b, Specc1, Specc1l, Spg11, Sphk1, Sphk2, Spidr,
Spin1, Spin4, Spink13, Spo11, Spop, Spopl, Spout1, Sppl2a, Sppl2b, Sppl3, Spr, Sprtn, Spry1, Spry4, Spryd3, Spryd4, Spsb1, Spsb2, Sptlc1, Sptlc2, Sptssa, Spty2d1, Sqle, Sqor, Sra1,
Srbd1, Src, Srd5a3, Srebf1, Srfbp1, Srp14, Srp68, Srp72, Srp9, Srpk1, Srpk2, Srpra, Srprb, Srrd, Srrt, Srsf1, Srsf10, Srsf11, Srsf2, Srsf5, Srsf6, Ss18l1, Ss18l2, Ssbp1, Ssbp2,
Ssbp3, Ssc4d, Ssh1, Ssh3, Ssna1, Ssr1, Ssr2, Ssrp1, Ssu2, St3gal1, St3gal2, St3gal4, St3gal5, St6galnac2, St6galnac4, St6galnac6, St7l, St8sia4, Stab1, Stab2, Stag1, Stag2, Stam2, Stap2, Stard10,
Stard13, Stard3nl, Stard4, Stard6, Stard8, Stat3, Stat5b, Stau1, Stbd1, Stc1, Steap3, Stil, Stim2, Stimate, Stip1, Stk11ip, Stk17b, Stk35, Stk36, Stk38, Stk4, Stkld1, Stmn1, Stn1, Stom,
Stoml1, Stoml2, Stoml3, Ston2, Stpg1, Stpg2, Strada, Strap, Strbp, Strn, Strn4, Stx12, Stx18, Stx1a, Stx2, Stx4a, Stx6, Stx7, Stx8, Stxbp1, Stxbp2, Stxbp5, Stxbp6, Styk1, Sub1,
Sucla2, Suclg2, Suco, Suds3, Sugct, Sugp1, Sugt1, Sulf1, Sult1a1, Sumf1, Sumo1, Sumo3, Sun1, Surf1, Surf2, Surf4, Surf6, Susd2, Susd3, Susd6, Suv39h2, Svbp, Svil, Swap70, Swi5,
Syap1, Syf2, Sympk, Syne2, Syngr2, Syngr4, Synj1, Synj2, Synj2bp, Synm, Synpo, Synrg, Sys1, Szrd1, Szt2, Tab3, Tacc3, Taco1, Tada1, Tada2b, Tada3, Taf1, Taf10, Taf11, Taf15,
Taf1b, Taf1c, Taf3, Taf4b, Taf5, Taf5l, Taf6l, Tagln, Taldo1, Tamm41, Tanc1, Tango6, Taok2, Taok3, Tap2, Tarbp1, Tarbp2, Tardbp, Tars1, Tars3, Tas1r1, Tatdn3, Taz, Tbc1d10a, Tbc1d12,
Tbc1d13, Tbc1d14, Tbc1d15, Tbc1d16, Tbc1d17, Tbc1d19, Tbc1d20, Tbc1d22b, Tbc1d23, Tbc1d2b, Tbc1d4, Tbc1d8b, Tbc1d9, Tbc1d9b, Tbca, Tbcc, Tbccd1, Tbcd, Tbce, Tbcel, Tbck, Tbl1x, Tbl2, Tbl3, Tbp,
Tbrg1, Tbrg4, Tbx19, Tbx2, Tbx3, Tbx4, Tbxa2r, Tbxas1, Tc2n, Tcaim, Tceal1, Tceal8, Tceal9, Tceanc, Tceanc2, Tcerg1, Tcf12, Tcf15, Tcf21, Tcf25, Tcf3, Tcf4, Tcf7, Tchp, Tcim,
Tcirg1, Tcp11, Tcp11l2, Tcte2, Tctn1, Tctn3, Tdg, Tdrd7, Tead2, Tead3, Tec, Tecpr2, Tecrl, Tedc1, Tedc2, Tef, Tefm, Tek, Tenm4, Tent2, Tent4a, Tent5b, Tent5d, Tepsin, Terf2ip,
Tesk1, Tesk2, Tet2, Tet3, Tex10, Tex14, Tex2, Tex22, Tex261, Tex264, Tex30, Tfam, Tfb2m, Tfcp2, Tfcp2l1, Tfe3, Tfeb, Tfip11, Tfpi, Tfpt, Tgfb1i1, Tgfb3, Tgfbi, Tgfbr1, Tgfbr2,
Tgfbr3, Tgif2, Tgm2, Tgs1, Tgtp1, Tgtp2, Tha1, Thap1, Thap11, Thap12, Thap2, Thap3, Thap4, Thbs1, Thg1l, Thoc2, Thoc2l, Thoc3, Thsd1, Thumpd1, Thumpd2, Thyn1, Tiam1, Tiam2, Tigar,
Tigd3, Timcc, Timeless, Timm21, Timm22, Timm23, Timm44, Timm50, Timm8b, Timp3, Timp4, Tinagl1, Tinf2, Tipin, Tjap1, Tjp2, Tjp3, Tk2, Tkt, Tlcd1, Tlcd2, Tlcd3a, Tlcd3b, Tle1, Tle2,
Tle3, Tlk2, Tll1, Tln1, Tln2, Tlr1, Tlr12, Tlr5, Tm2d1, Tm2d2, Tm4sf1, Tm9sf3, Tm9sf4, Tma16, Tmbim1, Tmbim4, Tmc4, Tmc6, Tmc8, Tmcc1, Tmcc3, Tmco4, Tmed2, Tmed3, Tmed4,
Tmed5, Tmem100, Tmem101, Tmem106c, Tmem107, Tmem115, Tmem119, Tmem120a, Tmem123, Tmem126a, Tmem128, Tmem129, Tmem131, Tmem132a, Tmem132c, Tmem138, Tmem140, Tmem143, Tmem144, Tmem147, Tmem14a, Tmem14c, Tmem150a, Tmem154, Tmem158,
Tmem161b, Tmem167b, Tmem168, Tmem170b, Tmem171, Tmem175, Tmem177, Tmem179b, Tmem18, Tmem184a, Tmem184c, Tmem185a, Tmem203, Tmem204, Tmem214, Tmem216, Tmem217, Tmem219, Tmem220, Tmem221, Tmem223, Tmem229b, Tmem232, Tmem234, Tmem237,
Tmem242, Tmem243, Tmem248, Tmem256, Tmem258, Tmem263, Tmem268, Tmem33, Tmem35b, Tmem38a, Tmem38b, Tmem40, Tmem41a, Tmem45a, Tmem47, Tmem50a, Tmem50b, Tmem51, Tmem53, Tmem59, Tmem59l, Tmem60, Tmem63b, Tmem68, Tmem69,
Tmem70, Tmem79, Tmem80, Tmem87a, Tmem87b, Tmem88, Tmem8b, Tmem9, Tmem94, Tmem97, Tmem9b, Tmf1, Tmod1, Tmprss2, Tmprss7, Tmt1a, Tmtc1, Tmtc2, Tmtc4, Tmx2, Tmx4, Tnc, Tnfaip2, Tnfaip3, Tnfaip8,
Tnfaip8l1, Tnfrsf10b, Tnfrsf12a, Tnfrsf13b, Tnfrsf14, Tnfrsf18, Tnfrsf1a, Tnfrsf21, Tnfrsf22, Tnfrsf25, Tnfrsf9, Tnfsf12, Tnfsf13, Tnfsfm13, Tnik, Tnip1, Tnip2, Tnk2, Tnks, Tnnc1, Tnni1, Tnpo1, Tnrc18, Tnrc6b, Tns1,
Tob1, Toe1, Togaram1, Tom1l1, Tomm20, Tomm22, Tomm40, Tomm5, Top1, Top2a, Top3b, Topbp1, Topors, Tor1a, Tor1aip2, Tor1b, Tor3a, Tox2, Tox4, Tpbg, Tpcn1, Tpcn2, Tpd52, Tpd52l2, Tpgs1,
Tpi1, Tpk1, Tpm1, Tpm2, Tpm3, Tpmt, Tpp1, Tppp, Tppp3, Tpra1, Tpst1, Tpst2, Tra2a, Tradd, Traf1, Traf2, Traf3, Traf6, Traf7, Trafd1, Traip, Traj21, Traj30, Tram1l1, Trap1,
Trappc11, Trappc12, Trappc13, Trappc14, Trappc2b, Trappc3, Trappc6a, Trappc8, Trdj1, Trex1, Trf, Trgv6, Triap1, Trib3, Trim11, Trim13, Trim14, Trim2, Trim21, Trim23, Trim24, Trim26, Trim30b, Trim32, Trim34a,
Trim35, Trim36, Trim41, Trim46, Trim47, Trim56, Trim62, Trim68, Trio, Trip10, Trip4, Trip6, Triqk, Trir, Trit1, Trmt1, Trmt10c, Trmt11, Trmt13, Trmt2a, Trmt2b, Trmt44, Trmt5, Trmt6, Trmt61a,
Trmu, Trnt1, Troap, Trp53bp1, Trp53i11, Trp53i13, Trp53inp2, Trp53rka, Trp53rkb, Trpc1, Trpm4, Trpm8, Trpt1, Trpv2, Trub1, Trub2, Tsc1, Tsc2, Tsc22d1, Tsen15, Tsen54, Tsfm, Tsnaxip1, Tspan12, Tspan13,
Tspan14, Tspan15, Tspan18, Tspan3, Tspan31, Tspan5, Tspan9, Tspyl1, Tspyl3, Tsr1, Tsr3, Tssc4, Tst, Ttc1, Ttc12, Ttc13, Ttc17, Ttc21a, Ttc27, Ttc28, Ttc39b, Ttc39c, Ttc4, Ttc7, Ttc9,
Ttf1, Ttf2, Tti1, Tti2, Ttk, Ttll12, Ttll4, Ttyh2, Ttyh3, Tuba1c, Tuba4a, Tuba8, Tubb2b, Tubb4b, Tubd1, Tubg1, Tubgcp3, Tubgcp4, Tubgcp5, Tufm, Tusc2, Tusc3, Tut4, Tut7, Tvp23b,
Twf1, Twsg1, Txlng, Txn2, Txndc11, Txndc15, Txndc16, Txndc5, Txndc9, Txnip, Txnl1, Txnl4b, Txnrd1, Txnrd2, Tyms, Tyro3, Tysnd1, Tyw1, Tyw2, Tzmp1, U2af1, Uaca, Uap1, Uap1l1, Uba1,
Uba3, Uba52, Uba6, Uba7, Ubac1, Ubald1, Ubap2, Ubap2l, Ubash3b, Ubc, Ube2a, Ube2e1, Ube2e2, Ube2f, Ube2fb, Ube2g2, Ube2i, Ube2j1, Ube2k, Ube2l3, Ube2m, Ube2o, Ube2q1, Ube2s, Ube2w,
Ube3a, Ube3c, Ube4b, Ubfd1, Ubiad1, Ubl4a, Ubl5, Ubl7, Ublcp1, Ubn1, Ubox5, Ubqln1, Ubr2, Ubr3, Ubr4, Ubr5, Ubxn1, Ubxn10, Ubxn2a, Ubxn6, Ubxn7, Uchl3, Uck1, Uck2, Ucp2,
Uevld, Ufc1, Ufd1, Ufl1, Ufm1, Ufsp1, Ufsp2, Uggt1, Uggt2, Uhmk1, Uhrf2, Ulbp1, Ulk1, Ulk2, Ulk4, Umps, Unc119, Unc13a, Unc13b, Unc5b, Unc5c, Unc93b1, Upf1, Upf2, Upf3a,
Upf3b, Upp1, Upp2, Uprt, Uqcc1, Uqcc2, Uqcc5, Uqcc6, Uqcr10, Uqcr11, Uqcrb, Uqcrc1, Uqcrc2, Urb2, Urm1, Urod, Uros, Usb1, Usf1, Usf2, Uso1, Usp10, Usp13, Usp15, Usp16,
Usp19, Usp2, Usp21, Usp22, Usp24, Usp25, Usp28, Usp30, Usp31, Usp32, Usp35, Usp36, Usp38, Usp39, Usp4, Usp42, Usp43, Usp45, Usp46, Usp49, Usp5, Usp53, Usp54, Uspl1, Utp11,
Utp15, Utp18, Utp20, Utp23, Utp25, Uvrag, Uxt, Vac14, Vamp1, Vamp2, Vamp4, Vamp8, Vangl2, Vasn, Vat1, Vav2, Vav3, Vbp1, Vcam1, Vcpip1, Vcpkmt, Vdac1, Vdac2, Vdr, Vegfa,
Vgll3, Vgll4, Vhl, Vill, Vim, Vip, Vma12, Vma21, Vma22, Vmp1, Vnn1, Vopp1, Vpreb1a, Vps11, Vps13a, Vps13b, Vps13d, Vps18, Vps25, Vps26a, Vps33a, Vps33b, Vps35, Vps37b, Vps37c,
Vps37d, Vps39, Vps41, Vps4a, Vps50, Vps51, Vps53, Vps9d1, Vrk1, Vrk2, Vsig10, Vsir, Vta1, Vti1a, Vwa1, Vwf, Wars1, Wasf1, Wasf2, Washc2, Washc3, Washc5, Wasl, Wbp11, Wdfy1,
Wdfy3, Wdhd1, Wdr11, Wdr19, Wdr24, Wdr25, Wdr26, Wdr3, Wdr33, Wdr35, Wdr37, Wdr4, Wdr43, Wdr45b, Wdr46, Wdr47, Wdr5, Wdr53, Wdr55, Wdr5b, Wdr70, Wdr73, Wdr74, Wdr75, Wdr76,
Wdr81, Wdr89, Wdr90, Wdr91, Wdtc1, Wfdc2, Wfdc3, Wfdc9, Whamm, Whr1, Whrn, Wipf1, Wipf2, Wipi1, Wls, Wnt11, Wnt9a, Wrap73, Wsb1, Wsb2, Wtap, Wwc1, Wwp2, Wwtr1, Xab2,
Xaf1, Xiap, Xkr8, Xndc1, Xntrpc, Xpa, Xpc, Xpnpep1, Xpo4, Xpo6, Xpo7, Xpot, Xrcc2, Xrcc5, Xrcc6, Xrn1, Xrn2, Xrra1, Xtbd1, Xxylt1, Xylt1, Xylt2, Yae1d1, Yaf2, Ybx1,
Ybx3, Yeats2, Yes1, Yif1a, Yipf1, Yjefn3, Yju2, Yju2b, Ykt6, Ylpm1, Ypel3, Ypel5, Yrdc, Ythdc1, Ythdf1, Ythdf2, Ywhae, Ywhag, Ywhaq, Ywhaz, Yy2, Zbed6, Zbtb10, Zbtb11, Zbtb16,
Zbtb17, Zbtb20, Zbtb26, Zbtb34, Zbtb37, Zbtb40, Zbtb43, Zbtb45, Zbtb48, Zbtb6, Zbtb8os, Zbtb9, Zc2hc1a, Zc3h11a, Zc3h12c, Zc3h13, Zc3h15, Zc3h3, Zc3hc1, Zcchc10, Zcchc2, Zcchc7, Zcchc9, Zcrb1, Zdhhc14,
Zdhhc16, Zdhhc17, Zdhhc18, Zdhhc20, Zdhhc21, Zdhhc24, Zdhhc3, Zdhhc4, Zdhhc6, Zdhhc7, Zdhhc9, Zeb1, Zeb2, Zfand2b, Zfand4, Zfc3h1, Zfp101, Zfp106, Zfp11, Zfp110, Zfp111, Zfp119a, Zfp12, Zfp120, Zfp128,
Zfp13, Zfp141, Zfp146, Zfp157, Zfp174, Zfp182, Zfp2, Zfp213, Zfp219, Zfp229, Zfp235, Zfp248, Zfp251, Zfp26, Zfp260, Zfp266, Zfp267, Zfp275, Zfp276, Zfp28, Zfp280b, Zfp280c, Zfp30, Zfp316, Zfp318,
Zfp319, Zfp324, Zfp329, Zfp334, Zfp335, Zfp35, Zfp354b, Zfp365, Zfp366, Zfp369, Zfp382, Zfp397, Zfp398, Zfp40, Zfp407, Zfp41, Zfp414, Zfp422, Zfp428, Zfp429, Zfp438, Zfp446, Zfp449, Zfp451, Zfp454,
Zfp46, Zfp507, Zfp512, Zfp512b, Zfp518b, Zfp521, Zfp526, Zfp532, Zfp54, Zfp553, Zfp560, Zfp563, Zfp566, Zfp568, Zfp574, Zfp593, Zfp595, Zfp598, Zfp60, Zfp606, Zfp607b, Zfp617, Zfp622, Zfp623, Zfp637,
Zfp638, Zfp64, Zfp646, Zfp652, Zfp658, Zfp661, Zfp664, Zfp668, Zfp672, Zfp677, Zfp68, Zfp688, Zfp69, Zfp691, Zfp692, Zfp696, Zfp697, Zfp7, Zfp704, Zfp707, Zfp709, Zfp715, Zfp738, Zfp740, Zfp746,
Zfp747, Zfp747l1, Zfp748, Zfp763, Zfp770, Zfp771, Zfp777, Zfp784, Zfp800, Zfp809, Zfp81, Zfp810, Zfp820, Zfp825, Zfp830, Zfp84, Zfp846, Zfp850, Zfp866, Zfp867, Zfp871, Zfp879, Zfp9, Zfp90, Zfp93,
Zfp933, Zfp935, Zfp94, Zfp945, Zfp952, Zfp954, Zfp956, Zfp958, Zfp959, Zfp960, Zfp961, Zfp994, Zfpl1, Zfpm2, Zfr, Zfyve28, Zgpat, Zhx1, Zkscan1, Zkscan14, Zkscan17, Zkscan7, Zmat2, Zmat3, Zmat5,
Zmiz1, Zmpste24, Zmym3, Zmym5, Zmym6, Zmynd11, Zng1, Znhit1, Znhit2, Znhit3, Znhit6, Znrd2, Znrf1, Znrf2, Zpr1, Zranb1, Zranb3, Zscan12, Zscan2, Zscan21, Zscan22, Zscan25, Zscan29, Zswim1, Zswim4,
Zup1, Zw10, Zxdc

Transcription factor: Foxf1 (forkhead box F1)
